M2L
Caenorhabditis elegans, Alliance of Genome Resources curated wild-type expression

Pharyngeal motorneurons

Identifier: WBbt:0004487
Parent terms: is a M2 neuron

Genes expressed here (47):
- ceh-74 (Homeobox domain-containing protein): (L4 larva Ce, in situ reporter) PMID:32814896
- unc-46 (Lysosome-associated membrane glycoprotein 5): (Nematoda Life Stage, in situ reporter) PMID:27740909
- ins-27 (INSulin related): (Nematoda Life Stage, in situ reporter) PMID:33984269
- flp-21 (GLGPRPLRF-amide): (Nematoda Life Stage, in situ reporter) PMID:14555955; (Nematoda Life Stage, in situ reporter) PMID:15236235; 2 more
- zag-1 (Zinc finger E-box-binding homeobox protein zag-1): (L4 larva Ce, in situ reporter) PMID:32814896
- unc-7 (Innexin;Innexin unc-7): (Nematoda Life Stage, in situ reporter) PMID:26156999
- lin-41 (Protein lin-41): (Nematoda Life Stage, expression assay) PMID:35622497
- nlp-3 (Neuropeptide-Like Protein): (Nematoda Life Stage, in situ reporter) PMID:11717458
- flp-18 (SVPGVLRF-amide 3): (Nematoda Life Stage, in situ reporter) PMID:15236235; (Nematoda Life Stage, in situ reporter) PMID:14555955
- ser-7 (G-protein coupled receptors family 1 profile domain-containing protein): (Nematoda Life Stage, in situ reporter) PMID:16204223
- rig-6 (Contactin rig-6): (Nematoda Life Stage, in situ reporter) PMID:23123963
- ttx-1 (Homeobox protein ttx-1): (L4 larva Ce, expression assay) PMID:32814896
- unc-47 (Vesicular GABA transporter): (Nematoda Life Stage, in situ reporter) PMID:27740909
- inx-12 (Innexin-12): (Nematoda Life Stage, in situ reporter) PMID:19621339
- zig-4 (Zwei Ig domain protein zig-4): (Nematoda Life Stage, in situ reporter) PMID:11809975
- irx-1 (Putative iroquois-class homeodomain protein irx-1): (L4 larva Ce, in situ reporter) PMID:32814896
- nlp-13 (Neuropeptide-Like Protein): (Nematoda Life Stage, in situ reporter) PMID:11717458
- ncam-1 (NCAM (neural cell adhesion molecule) homolog): (Nematoda Life Stage, in situ reporter) PMID:19341471
- ceh-34 (Homeobox protein ceh-34): (L4 larva Ce, in situ reporter) PMID:32814896; (Nematoda Life Stage, in situ reporter) PMID:20713707
- ceh-30 (Homeobox protein ceh-30): (L4 larva Ce, in situ reporter) PMID:32814896
- cysl-1 (Cysteine synthase 1): (Nematoda Life Stage, in situ reporter) PMID:22405203
- ceh-82 (Homeobox domain-containing protein): (L4 larva Ce, in situ reporter) PMID:32814896
- ceh-48 (One cut domain family member): (L4 larva Ce, in situ reporter) PMID:32814896
- ceh-58 (Homeobox domain-containing protein): (L4 larva Ce, expression assay) PMID:32814896
- gpla-1 (Bursicon): (Nematoda Life Stage, immunohistochemistry) PMID:19735483
- ten-1 (EGF-like domain-containing protein;Teneurin-1;Tox-GHH domain-containing protein): (Nematoda Life Stage, in situ reporter) PMID:20497576
- ceh-88 (Homeobox domain-containing protein): (L4 larva Ce, in situ reporter) PMID:32814896
- ceh-100 (Homeobox domain-containing protein): (L4 larva Ce, expression assay) PMID:32814896
- pac-1 (GTPase-activating protein pac-1;PH domain-containing protein;Rho-GAP domain-containing protein): (Nematoda Life Stage, in situ reporter) PMID:7581455
- exc-7 (RRM domain-containing protein): (newly molted young adult hermaphrodite Ce, expression assay) PMID:32550450
- paqr-2 (Adiponectin receptor protein): (Nematoda Life Stage, in situ reporter) PMID:21712952
- ceh-89 (Homeodomain-only protein): (L4 larva Ce, expression assay) PMID:32814896
- ceh-44 (Homeobox protein cut-like ceh-44): (L4 larva Ce, expression assay) PMID:32814896
- tbx-2 (T-box protein 2): (Nematoda Life Stage, in situ reporter) PMID:14750151; (Nematoda Life Stage, immunohistochemistry) PMID:14750151
- ceh-38 (Homeobox protein ceh-38;One cut domain family member): (L4 larva Ce, in situ reporter) PMID:32814896
- ceh-41 (Homeobox domain-containing protein): (L4 larva Ce, in situ reporter) PMID:32814896
- pnc-1 (nicotinamidase): (Nematoda Life Stage, in situ reporter) PMID:24753121
- lury-1 (LURY-1-2): (Nematoda Life Stage, in situ reporter) PMID:28847365; (L4 larva Ce, in situ reporter) PMID:28847365
- trxr-1 (Thioredoxin reductase 1;thioredoxin-disulfide reductase): (Nematoda Life Stage, in situ reporter) PMID:22836943
- dkf-1 (Serine/threonine-protein kinase dkf-1): (Nematoda Life Stage, in situ reporter) PMID:16613841
- unc-17 (Vesicular acetylcholine transporter unc-17): (Nematoda Life Stage, in situ reporter) PMID:33378642; (Nematoda Life Stage, in situ reporter) PMID:26705699; 1 more
- unc-8 (Degenerin unc-8): (Nematoda Life Stage, in situ reporter) PMID:33378642
- inx-13 (Innexin): (Nematoda Life Stage, in situ reporter) PMID:19621339
- ric-19 (Resistance to inhibitors of cholinesterase protein 19): (Nematoda Life Stage, in situ reporter) PMID:11029035; (Nematoda Life Stage, in situ reporter) PMID:12885562
- ceh-21 (Homeobox protein ceh-21): (L4 larva Ce, in situ reporter) PMID:32814896
- ceh-39 (Homeobox protein ceh-39): (L4 larva Ce, in situ reporter) PMID:32814896
- C10C6.7 (uncharacterized protein): (Nematoda Life Stage, in situ reporter) PMID:26949257
